NCI-H1693
Homo sapiens, Harmonizome dataset Klijn et al., Nat. Biotechnol., 2015 Cell Line Gene CNV Profiles

disease: adenocarcinoma; non-small cell lung cancer (lung primary) (Cell Line Ontology, CLO_0008012)

Set type: cell line
Association: gene-cell line associations by copy number variation of gene across cell lines
Measurement: copy number variation by microarray

High copy number (1161):
IGFBP7-AS1, ADGRL3, LOC729461, TBX1, COMT, MIR185, DGCR8, RSL1D1, FAM230B, MIR4718, GP1BB, TRMT2A, SPATA32, LINC00895, RTL10, ALG10, LRRC74BNL, MIR3618, TMEM191B, RIMBP3, ZDHHC8, CELF4, TANGO2, FMNL1, SEPTIN5,
BCAR4, MIR4761, GSPT1, SNX29, TNFRSF17, FLJ32790, RANBP1, PI4KAP1, SEPT5-GP1BB, TXNRD2, MIR1306, GNB1L, DGCR6L, USP41P, ARVCF, KLHL22, SCARF2, ZNF74, SERPIND1, PI4KA, CRKL, MED15, SNAP29, TMEM191A, AIFM3,
ALG10B, SNN, MAP3K14-AS1, ZC3H7A, TXNDC11, KRT5, KRT2, KRT72, KRT82, KRT73, ATG101, KRT74, KRT71, TAMALIN, NR4A1, ACVR1B, CPPED1, ACVRL1, KRT84, KRT75, FIGNL2, PSD2, KRT6A, CLEC16A, LOC400499,
TNP2, SOCS1, PRM3, PRM2, PRM1, KRT77, KRT1, ARL2BPP2, KRT3, KRT4, KRT76, KRT79, KRT78, MIR4318, LITAF, PCDH1, ARAP3, MSL1, SRD5A3-AS1, SRD5A3, SLC2A13, LOC284865, MIR1286, LINC00896, RTN4R,
KRT6B, KRT6C, GSX2, RPL21P44, METTL22, CPNE8, HOPX, SPINK2, REST, NOA1, POLR2B, IGFBP7, TVP23A, ANKRD33, PDGFRA, LNX1-AS2, LNX1-AS1, FIP1L1, DGCR6, PRODH, LNX1, DGCR5, TEKT5, NUBP1, RMI2,
MIR548H2, MIR548AG1, LOC388210, P2RX6, ANP32D, MUC19, CCDC184, MIR649, PFKM, P2RX6P, HDAC7, PI4KAP2, H1-7, LINC02089, SLC7A4, LRRC74B, ZNF641, HIC2, RIMBP3C, SENP1, LOC100505923, TMEM191C, VDR, OR10AD1, LYLDT1,
ASB8, TMEM106C, RAPGEF3, COL2A1, SLC48A1, RIMBP3B, PLEKHA8P1, RNY5, RACGAP1P1, DBX2, CIITA, KIF21A, ANO6, MIR4701, WNT1, ADCY6, RND1, CACNB3, SPMAP2L, LOC100506125, DDX23, DDN, KMT2D, RHEBL1, DHH,
SPMIP11, LOC100505564, DEXI, KANSL2, SNORA2A, MIR1291, SNORA2C, SNORA2B, CCNT1, ARL9, NELL2, SRP72, PPAT, AASDH, PAICS, LZTR1, LMBR1L, OR8S1, LALBA, THAP7, THAP7-AS1, ABCD2, CA10, CASC3, NR1D1,
THRA, MED24, ENDOU, RAPGEFL1, KDR, RPAP3, PCED1B, REDIC1, AMIGO2, MIR4698, PCED1B-AS1, MIR4494, CHIC2, LOC388849, FCHSD1, TMEM114, EMP2, KIF2B, OR4C15, OR4C16, MYCBPAP, EPN3, SPATA20, KRT7, LINC00592,
LINC02874, KRT80, CACNA1G-AS1, DGCR11, LOC100287576, PRKAG1, C22orf39, UFD1, MRPL40, CLDN5, CDC45, HIRA, POM121L8P, LOC100132705, KRT85, WNT10B, ARF3, FKBP11, DRC2, SVIL2P, CRACD, GGT2P, POM121L4P, PSMD3, CSF3,
LOC100505620, CNTN1, KRT81, LOC100509764, KRT83, KRT86, CPEB2-DT, LRRK2, KIT, PRICKLE1, LYZL2, BCRP2, SLC38A4, CEP135, PDZRN4, LYZL1, ADAMTS20, TBKBP1, PUS7L, CLTCL1, YAF2, TMEM117, EXOC1, LOC644145, LRRC46,
OSBPL7, MRPL10, LOC440446, ZCRB1, PPHLN1, JCAD, MAP3K8, TBX21, LOC100288798, TWF1, IRAK4, PDCL2, NMU, GSDMA, LRRC3C, ORMDL3, DGCR2, IFI44L, MIR604, SP6, SCRN2, GSDMB, CACNA1G, ZEB1, ZEB1-AS1,
LOC100505502, GXYLT1, SVIL, ZNF438, GOLGA2P6, ARHGAP12, MTPAP, OR4C6, TMEM165, LOC100506486, CLOCK, PTGFR, IFI44, SP2, LOC100506325, MIR152, COPZ2, TAS1R2, MIR4695, PNPO, GIPC2, CDK5RAP3, PRR15L, LOC100507663, PTCHD3P1,
MGC27382, KIF5B, MPP7, WIPF2, MIR938, BAMBI, MKX, WAC, LINC00837, WAC-AS1, ADGRL4, ODAD2, ABCC3, OR4S2, COL1A1, H1-9P, EPC1, SGCA, SPOP, SLC35B1, ITGA3, PPP1R9B, SAMD14, PDK2, TMEM92,
YPEL2, NXPH3, MIR4728, OR4P4, OR4C11, KAT7, TAC4, FLJ45513, FAM117A, LOC284080, CLTC-IT1, DHX40, SLC38A1, MIR4729, GFRA2, CLTC, PTRH2, ZPBP2, LOC100288866, MIEN1, DLX3, DLX4, SLC38A2, GRB7, SCAF11,
IKZF3, CSF2, IL3, ABAT, LINC00938, ARID2, IRF1, PHB1, DCANP1, TIFAB, EIF4EBP3, MACROH2A1, TMEM174, HARS2, DND1, MIR3655, HARS1, WDR55, NDUFA2, TMCO6, IK, NGFR, ZMAT2, CXCL14, CD14,
SRA1, PDLIM4, P4HA2, MIR3936HG, SLC22A4, VTRNA1-2, VTRNA1-3, VTRNA1-1, LOC340074, LINC03122, CARINH, LOC100506526, TMEM171, NEUROG1, APBB3, SLC35A4, GRIA1, SPOCK1, SLC22A5, SEMA6A, MIR3936, PITX1, KLHL3, MIR874, TRPC7,
USP18, LINC02900, GGT3P, LOC727983, LOC642643, LOC100287541, SLC25A48, IL9, FBXL21P, TUBA8, ARHGAP26-AS1, ARHGAP26, SYNPO, HTR4, CSF1R, MIR5692C1, TCOF1, SMAD5-AS1, SMAD5, LOC400654, SLIT3, LECT2, FGF1, TGFBI, VTRNA2-1,
NDST1, CD74, LOC389332, RPS14, ADRB2, ADAM19, SPRY4, C5orf15, NMUR2, FAXDC2, MIR378H, GEMIN5, CNOT8, GALNT10, PEX26, NEUROD2, PPP1R1B, FAM114A2, ABLIM3, LARP1, MRPL22, LINC01311, SLC25A1, DOCK2, MIR1294,
MFAP3, MICAL3, PDGFRB, SPDL1, AFAP1L1, CDX1, STARD3, SLC36A1, LCP2, C5orf58, TSSK2, ESS2, GSC2, SLC6A7, ALDH4A1, LOC255187, MIR584, SH3TC2, FAT2, ATP10B, ERBB2, CTB-174D11.1, ARSI, KIF4B, LINC01366,
SAP30L-AS1, MIR648, PGAP3, TCAP, PNMT, ATOX1, HAND1, SAP30L, LOC100128059, MIR218-2, ATP6V1E1, MIR585, SLC36A2, SLC36A3, SH3PXD2B, HRH2, KCNIP1, NFE2L1, CAMK2A, FLJ41941, STC2, LOC100268168, MIR378A, GLRA1, CECR2,
G3BP1, LOC100652758, KIAA1328, KCNMB1, ERGIC1, PAX7, STK32A, RMND5B, INSYN2B, NHP2, CCDC69, GM2A, MTRNR2L1, FLJ36000, MIR4634, MIR1303, LINC01187, FHOD3, COL23A1, CCNJL, CARMN, LOC285629, ADA2, SLC25A18, NSG2,
DBN1, GRPEL2, MSX2, ARHGEF37, MOCOS, B4GALT7, FGF18, DDX41, PDLIM7, DOK3, GMCL2, TMED9, MIR143, MIR145, FAM193B, IL17RA, TMEM121B, HDHD5-AS1, PCYOX1L, IL17B, MIR146A, MIR3142, LINGO1, LINC00528, HDHD5,
CECR3, LOC728554, TPGS2, LOC100128340, PHYKPL, LOC202181, PRR7, LOC100133106, MIR3198-1, MIR378E, C18ORF21, SMIM23, RPRD1A, BOD1, LOC285593, MSI2, HNRNPAB, MIR3141, FLJ16171, FAM153A, PRR7-AS1, ELP2, PFN3, F12, GRK6,
SLC34A1, UNC5A, LOC253044, SPARC, THOC3, LOC100128482, MIR5003, NEURL1B, FAM27E5, GPRIN1, FAM153B, PROP1, MIR3929, PTTG1, RGS14, FAF2, CLTB, CECR7, SLC44A3, RNF44, LOC729970, EIF4E1B, FOXI1, HIGD2A, NOP16,
MIR3975, BEND5, RWDD3, GALNT1, C1QTNF2, ABCA4, HK3, N4BP3, ARL10, CDHR2, MIR187, SLC39A6, LOC100507387, ANXA6, CNN3, ALG14, SLU7, SNCB, CPLX2, MIR4281, MIR4311, LMAN2, MIR1271, FAM153CP, LOC643201,
INO80C, FLJ31662, KIAA1191, TGFBR3, SIMC1, TLCD4-RWDD3, ZBED8, MIR378G, NIPAL4, TSPAN17, DUSP1, TLCD4, HSP90B3P, PPARGC1B, RPL26L1, KANK4, LOC100129046, BCAR3, LOC100132240, FABP6, L1TD1, MIR760, LIFR, GCLM, DNTTIP2,
MCC, MIR3650, LIFR-AS1, CATSPER3, NRG2, LOC286114, EGFLAM-AS2, EGFLAM, ZNF652, EGFLAM-AS4, CTBP1-DT, LOC100130872, FAM184B, UTP18, MAEA, LOC100133461, ACSL6, CTBP1, BAGE, MEGF11, CTBP1-AS, RNF43, MIR378D1, DCAF16, HSF5,
MTMR4, BAGE4, BAGE5, BAGE2, BAGE3, SEPTIN4, LDB2, MED28, AFAP1-AS1, USP17L30, LOC100288392, USP17L21, USP17L28, USP17L22, USP17L20, LOC650293, USP17L5, USP17L29, USP17L26, USP17L27, USP17L24, USP17L25, HMX1, USP17L19, USP17L17,
USP17L15, USP17L13, USP17L12, USP17L11, USP17L10, USP17L18, FAM90A26, USP17L9P, USP17L6P, CRMP1, EPX, C4orf50, LINC01085, FGFBP1, LAP3, BST1, OR8B8, CD38, TEX14, FGFBP2, SUPT4H1, LOC391636, TADA2B, GRPEL1, MKS1,
TAPT1-AS1, TBC1D14, RAB28, OR8B4, CUEDC1, WFS1, NKX3-2, LINC01097, LINC01096, AFAP1, MYH10, UVSSA, DRD5, MRPS23, JAKMIP1, CTC1, SRSF1, VEZF1, HSP90AB2P, SLC2A9, TAPT1, RGS12, SV2C, PROM1, LOC100129931,
LPO, CFAP184, AURKB, ACOX3, CLRN2, QDPR, HGFAC, VMP1, TSPOAP1-AS1, LINC00324, EVC, DYNLL2, HLA-DMB, LOC285484, CCDC42, NTN1, TMEM238L, CPZ, PFAS, TMED11P, FLJ35816, SPON2, TRMT44, MFSD6L, LRPAP1,
ACSF2, PPP2R2C, DOK7, BORCS6, GAK, WDR1, EVC2, MIR4521, CBX1, PSAPL1, ADRA2C, GPR78, RCVRN, GAS7, MIR548I2, LRRC59, EME1, CHAD, BOD1L1, TMEM175, PIK3R5, RNF212, TMEM107, LINC00955, LOC389199,
MIR5091, MIR3138, PIK3R6, ZNF518B, NDEL1, SPDYE4, MSANTD1, HTT, PIRT, FAM86EP, SNX11, FLJ46010, RANGRF, SLC25A35, RSAD1, DGKQ, LINC01587, CLNK, KIAA0232, NOP14-AS1, STK32B, MIR142, MIR4736, DPYSL3, SNORD118,
NOP14, SLC75A1, SORCS2, PER1, MIR4798, MIR4274, VAMP2, CPLX1, MRPL27, GRK4, MIR3118-3, LOC100129917, MIR95, TSPOAP1, ABLIM2, IDUA, SLC26A1, FGFRL1, RELL2, HTT-AS, RNF222, PDE6B, MIR1203, PCGF3, FLJ36777,
GLP2R, STX18-AS1, GDNF, RPL26, MIR572, KRABD2, ATP5ME, MYL5, SLC49A3, DNAH9, HTRA3, OR4D2, NSD2, AIPL1, MPO, ALOX15B, ADD1, SHISA6, HES7, CRIPAK, LOC93622, LOC100652911, LINC00904, STX18, LOC100507054,
HPN, NSG1, ZBTB49, SH3TC1, CFAP99, LOC100128288, ODF4, CYTL1, FAM53A, LYAR, MIR3118-1, ANKRD20A12P, LETM1, MAN2B2, SCARNA22, MXD4, MIR4800, HAUS3, TMEM128, OR4D1, SCN1B, GRAMD1A, FAM193A, MSX2P1, ARHGEF15,
TNIP2, ALOX12B, ZFYVE28, ZNF792, SKAP1, OTOP1, LOC150935, MIR378C, MIR4314, MIR3118-2, HS3ST1, ZNF30, SH3BP2, XYLT2, DHRS7C, RNF4, MSX1, NELFA, MIR943, MRFAP1, ALOXE3, HPN-AS1, FXYD7, PIMREG, RAD51C,
POLN, ASPNAT, PNLIPRP1, DEFB131A, FXYD3, FXYD1, LGI4, LOC400685, NICOL1, SCN8A, PITPNM3, MRFAP1L1, BLOC1S4, S100P, MIR4296, HSPA12A, BUB3, FGFR3, ANKRD30BP2, SPMIP5, SLBP, TMEM129, PNLIPRP2, HOXB4, GUCY2D,
PPM1E, MIR10A, HOXB5, HMX2, IGF2BP1, KCNK18, HR, LOC401040, SLC18A2, FHIP2B, MYH13, PDCD2L, HOXB3, CACUL1, NUDT18, TACC3, RGS10, PDZD8, TRIM37, HMX3, PEBP4, UBA2, GIP, EMX2OS, SPAG9,
BIN3, BIN3-IT1, ABCB6, ATG9A, SKA2, SORBS3, CCAR2, SNF8, WFIKKN2, PDLIM2, HOXB-AS3, VAX1, EFHD1, DOK2, HOXB6, TCF7L2, C8orf58, MIR3663, UBE2Z, ANKRD40, EMX2, HOXB1, XPO7, ZNF599, DMTN,
MIR454, MIR301A, BMP1, GPAM, ANKZF1, R3HCC1, C1orf94, NME1, FGF17, WTIP, ZFAND2B, RETREG2, ZNF302, LOC100293044, HOXB2, ADRA2A, STK16, GLB1L, TUBA4A, HOXB9, LGI3, ZNF181, HOXB7, REEP4, HOXB8,
PDCD4-AS1, NME1-NME2, FGFR2, SCGB2B3P, ASB1, MIR4682, ATP5MC1, LUC7L3, ANKRD40CL, KAZN, LOC143188, LINC01107, GABRP, TUBA4B, PRR11, NME2, DOCK5, NPM2, FLJ43879, PHOSPHO1, GNGT2, ABI3, TOB1, TOB1-AS1, PRLHR,
EGR3, HTRA1, RHOBTB2, MIR196A1, PHYHIP, MKI67, PTPRN, MIR153-1, DNAJB2, SH3BP4, DMBT1, LZTS1, SLCO4A1, C10orf120, LOC100507156, CRYBA2, FEV, LINC00608, CDK5R2, C10orf90, MIR663B, CFAP65, LOC100129175, MIR375, MIR3131,
IHH, NRAP, SMG8, FLJ40194, MBTD1, LOXL2, TWIST2, SFTPC, SLCO4A1-AS1, NHEJ1, LOC100287387, WNT6, WNT10A, CHMP7, SCGB2B2, CNPPD1, RESP18, SLC23A3, FYN, LZTS1-AS1, SCGB1B2P, SLC18A1, EIF4E2, CALCOCO2, POLR3D,
TMEM51-AS1, AFAP1L2, SCARA5, BTBD16, ALPP, ALPG, ECEL1P2, GDPD1, DNPEP, ATP6V1B2, MIR320A, LOC100507071, TNFRSF10D, KCTD9, ECEL1, ALPI, CASP7, PIWIL2, TNFRSF10A, CDCA2, NEU2, HABP2, TNFRSF10A-DT, CHRND, TIGD1,
CHRNG, MIR5001, B4GALNT2, TRAF3IP2, MIR598, ASIC4, NEFL, TNFRSF10B, MATN1, MATN1-AS1, FLJ32154

Low copy number (443):
TBK1, LOC100506929, XPOT, EXO1, KCNT2, MIR4735, CHML, WDR64, LEMD3, BBS10, TBC1D30, LINC02389, C12orf56, TAFA2, GNS, RASSF3, MIR548Z, MIR548C, LOC100507377, OPN3, ATXN7L3B, KCNC2, CAPS2, LOC100652897, PHLDA1,
NAP1L1, GLIPR1L1, GLIPR1L2, CNBP, KRR1, GLIPR1, TRHDE, AFDN, CRB1, TRHDE-AS1, ZBTB41, PLS1, TRPC1, AFDN-DT, ISY1, U2SURP, RBM15, RAP1A, CEPT1, DRAM2, CLCC1, WDR47, LOC100129138, GPSM2, LIPT1,
STXBP3, LMBR1, HSPA14, LOC100130992, PTPN4, EBLN1, ARHGAP21, COMMD3-BMI1, BMI1, COMMD3, HACD1, MINDY3, SUV39H2, IDI1, GREM2, DENND1B, PRMT6, MLLT10, RGS7, STAM, SKIDA1, DNAJC1, KLF6, SYT1, TRDMT1,
TMEM236, MALRD1, NSUN6, MIR511, ARL5B, MRC1, CAPZA1, C2orf15, MASTL, GDI2, MANCR, LINC00705, AKR7A2P1, SLC16A1-AS1, TSHB, RAB18, PHTF1, DENND2C, BCAS2, BCL2L15, PTPN22, RSBN1, MAGI3, TRIM33, AMPD1,
NRAS, CSDE1, YME1L1, ATR, NET1, SIKE1, SYCP1, ANKRD26, SPAG6, CFHR2, WDR3, ASPM, CFHR5, GDAP2, F13B, CFH, MYO3A, FMN2, MAN1A2, ACBD5, SLC16A4, SNORD98, CCAR1, MIR1254-1, AVPR1A,
PDE10A, SRGAP1, XRN1, KICS2, RXYLT1, ECD, EZH2, NUDT13, P4HA1, RAD23B, GPR21, ZBTB26, ZBTB6, MAP1LC3C, WIF1, KMT2C, KMO, LINC01139, RNF32, TASOR2, MIR4677, TOPBP1, EPB41L5, SLC16A1, FH,
ZMYND11, NEXMIF, RASA2, NECTIN3, URI1, TSGA10, DPY19L2, RLIM, TMCC1-DT, MIR384, TMCC1, MAGEE2, PBDC1, TTC3P1, MAGEE1, ZDHHC15, ARID4B, UPRT, MED1, MIR325, STAG1, PGK1, TAF9B, CYSLTR1, FGF16,
ATP7A, HERC4, CCDC160, FIRRE, OR13H1, FRMD7, STK26, PLSCR5, RAP2C, LOC100509445, CEP170, NOX1, MIR18B, MIR92A2, MIR106A, MIR363, MIR20B, MIR19B2, PLAC1, OVOS2P, CSTF2, UPF2, MIR1277, WDR44, PGAM4,
ARMCX5, MAGT1, AP4B1-AS1, LINC00630, BTK, ARMCX3, ARMCX2, ARMCX3-AS1, RNU6-30P, NXF5, ZMAT1, TCEAL1, RPL36A-HNRNPH2, ARMCX4, HNRNPH2, RPL36A, GLA, PABIR3, PABIR2, ARMCX1, BEX5, NXF2B, NXF2, TCEAL6, ATRX,
ARL13A, XKRX, ARMCX6, COX7B, LINC00629, PLXDC2, SRD5A1P1, F9, GPRASP3, ARMCX5-GPRASP2, LRRC10, FRS2, CCT2, MIR3913-2, MIR3913-1, PHKA1, KLHL13, DRP2, NAP1L2, PHKA1-AS1, NAP1L6P, RAB40AL, CNOT2, SLC7A3, MIR4753,
DMRTC1, FAM236A, FAM226A, PABPC1L2B, PABPC1L2A, SLC25A36, GPRASP2, GPRASP1, MIR505, TRMT2B, TMEM35A, DMRTC1B, LOC100132304, FAM226B, CTTNBP2NL, ABI1, TIMM8A, OSBPL11, PHF6, ST7L, FMR1NB, CXorf66, PLS3, CENPI, DNAAF6,
BEX4, BEX2, BEX1, NXF3, TCEAL5, TCEAL8, SOX3, TAF7L, TCEAL2, LOC100506901, RAB40A, BEX3, TCEAL3, TCEAL4, NUP62CL, RBM41, TCEAL9, TCEAL7, TMSB15A, NXF4, WARS2, XRCC6P5, LOC643486, FMR1, AGTR2,
FMR1-AS1, ABCB7, LINC00632, CDR1, MIR4329, RADX, MIR548AN, MBNL3, SAR1A, ATOSA, CFHR3, THOC2, HIPK3, CFHR1, MIR320D2, GPR158, RIPPLY1, RNF128, TBC1D8B, CSTF3-DT, SPANXB1, TCP11L1, LINC00294, OSBPL8, ZDHHC17,
CSTF3, DPY19L3, MCF2, TM2D1, CSF1, HOOK1, LOC400684, MYBPHL, SARS1, PSRC1, CELSR2, PBX3, SUZ12, MIR450A1, MIR450A2, MIR424, MIR503, MIR450B, MIR542, MIR503HG, WDR77, OVGP1, ATP5PB, ADORA3, LOC100507445,
EPS8L3, SORT1, SLC39A12-AS1, SLC39A12, PROK1, ZNF507, VIM-AS1, ALX3, ZFC3H1, GSTM3, SCARNA2, GSTM2, GSTM4, CFAP276, STRIP1, DEPDC7, AMPD2, ELAPOR1, LAMTOR5, GSTM5, C1orf162, GNAT2, AKT3, GSTM1, SLC6A14,
TMEM167B, MORC4, NCAPG2, MIR4796, ZBTB20-AS2, NAV3, PSMA5, MIR3122, RPL21P28, DZIP1L, A4GNT, LUZP4, SECISBP2L, SEC22A, TEX11, FBXO47, USP50, USP8, IPO8, CHIC1, CLDN18, CLDN2, AMOTL2, LOC100287852, RABGAP1,
GRIP1, NTNG1, GABPB1-IT1, MIR4712, GABPB1-AS1, GABPB1, YIPF6, TEX13A, DTWD1, FGF7, FAM227B, LOC100126447, LINC01210, SOX14, LRCH2, LOC100289361, ICE2, LOC100506955, AKNAD1, MAP2K4P1, SOWAHC, SEPTIN10, C2CD4A, PRR32, CT83,
CCDC138, MOV10, CHM, SHOC1, QSER1, CBLB, DENND2D, MIR4788, JMJD1C, LPAR4, ALCAM, GNG4, COPS2, RBMXL3, PRRG4, SLF2, FBXL20, SLTM
